# molecular sequestering activity

Organism: Bos taurus
Source: Gene Ontology annotations
Aspect: molecular function
Evidence codes: EXP inferred from experiment; IBA biological aspect of ancestor; IDA direct assay; IEA electronic annotation; ISS sequence or structural similarity

Binding to a specific molecule to prevent it from interacting with other partners or to inhibit its localization to the area of the cell or complex where it is active.

Genes annotated directly (4):
- CNGB1 (cyclic nucleotide gated channel subunit beta 1): enables, EXP PMID:16280326
- SAG (S-antigen visual arrestin): enables, IDA (has input RHO) PMID:8003967; IDA (has input RHO) PMID:9218446
- TSSC4 (tumor suppressing subtransferable candidate 4): enables, ISS; IBA; IEA
- WDR44 (WD repeat domain 44): enables, ISS; IBA; IEA

Genes annotated directly: enables, IEA (6):
- CD69 (CD69 molecule)
- ERFE (erythroferrone)
- NOSIP (nitric oxide synthase interacting protein)
- TRIM15 (tripartite motif containing 15)
- TTR (transthyretin)
- XAF1 (XIAP associated factor 1)

Further genes annotated to more specific terms (43):
- A0A3Q1LTD7
- ACKR5 (atypical chemokine receptor 5)
- ADARB2 (adenosine deaminase RNA specific B2 (inactive))
- BRAP (BRCA1 associated protein)
- CASTOR1 (cytosolic arginine sensor for mTORC1 subunit 1)
- CDKN1A (cyclin dependent kinase inhibitor 1A)
- CER1 (cerberus 1, DAN family BMP antagonist)
- CLU (clusterin)
- CTLA4 (cytotoxic T-lymphocyte associated protein 4)
- DDX56 (DEAD-box helicase 56)
- DZIP1 (DAZ interacting zinc finger protein 1)
- FRMD1 (FERM domain containing 1)
- GABARAP (GABA type A receptor-associated protein)
- GREM1 (gremlin 1, DAN family BMP antagonist)
- HSPA5 (heat shock protein family A (Hsp70) member 5)
- IMPACT (impact RWD domain protein)
- INHA (inhibin subunit alpha)
- INHBA (inhibin subunit beta A)
- INSIG1 (insulin induced gene 1)
- KIFBP (kinesin family binding protein)
- LAPTM5 (lysosomal protein transmembrane 5)
- LOC100139670 (interferon-induced protein with tetratricopeptide repeats 1)
- MDFI (MyoD family inhibitor)
- MGRN1 (mahogunin ring finger 1)
- NAGLU (N-acetyl-alpha-glucosaminidase)
- NBL1 (NBL1, DAN family BMP antagonist)
- NFKBIE (NFKB inhibitor epsilon)
- PDCD5 (programmed cell death 5)
- SEC14L1 (SEC14 like lipid binding 1)
- SESN2 (sestrin 2)
- SFN (stratifin)
- SMO (smoothened, frizzled class receptor)
- SNCA (synuclein alpha)
- STAT3 (signal transducer and activator of transcription 3)
- SUFU (SUFU negative regulator of hedgehog signaling)
- TARBP2 (TARBP2 subunit of RISC loading complex)
- TMC8 (transmembrane channel like 8)
- TMSB10 (thymosin beta 10)
- TMSB4 (thymosin beta-4-like)
- YWHAB (tyrosine 3-monooxygenase/tryptophan 5-monooxygenase activation protein beta)
- YWHAG (tyrosine 3-monooxygenase/tryptophan 5-monooxygenase activation protein gamma)
- YWHAZ (tyrosine 3-monooxygenase/tryptophan 5-monooxygenase activation protein zeta)
- ZNFX1 (zinc finger NFX1-type containing 1)

Identifier: GO:0140313
Parent terms: is a molecular_function
Child terms with annotated genes: protein sequestering activity (38); receptor decoy activity (2); metal ion sequestering activity (1); RNA sequestering activity (3)
